Set: DG(20:4(8Z,11Z,14Z,17Z)/20:1(11Z)/0:0)
Species: Homo sapiens
Database: Harmonizome dataset HMDB Metabolites of Enzymes
Link: http://www.hmdb.ca/metabolites/HMDB07543
Set type: metabolite
Association: protein-metabolite associations by manual literature curation
Measurement: association by literature curation

Genes (120):
AGK AKAP13 ARAF ARHGAP29 ARHGAP45 ARHGEF2 ARHGEF28 AWAT1 AWAT2 BRAF CDC42BPA CDC42BPB CDC42BPG CDIPT CDS1 CDS2 CEL CHN1 CHN2 CHPT1 CIT DAGLA DAGLB DEF8 DGAT1
DGAT2 DGAT2L6 DGKA DGKB DGKD DGKE DGKG DGKH DGKI DGKK DGKQ DGKZ GAL3ST1 GMIP KSR1 KSR2 LIPC LIPE LIPF LIPG LPL MOGAT1 MOGAT2 MOGAT3 MYO9A
MYO9B PCYT1A PDZD8 PGS1 PITPNM1 PLCB1 PLCB2 PLCB3 PLCB4 PLCD1 PLCD3 PLCD4 PLCE1 PLCG1 PLCG2 PLCH1 PLCH2 PLCZ1 PLEKHM1 PLEKHM1P1 PLEKHM3 PLPP1 PLPP2 PLPP3 PNLIP
PNLIPRP1 PNLIPRP2 PNLIPRP3 PNPLA2 PNPLA3 PNPLA4 PRKCA PRKCB PRKCD PRKCE PRKCG PRKCH PRKCI PRKCQ PRKCZ PRKD1 PRKD2 PRKD3 RACGAP1 RAF1 RAPGEF2 RASGRP1 RASGRP2 RASGRP3 RASGRP4
RASSF1 RASSF5 ROCK1 ROCK2 SGMS1 SGMS2 SNTG1 STAC STAC2 STAC3 TNS2 TRPC3 TRPC6 TRPC7 UNC13A UNC13B UNC13C VAV1 VAV2 VAV3
